# Wholebrain

Organism: Homo sapiens
Source: Enrichr library Human Gene Atlas
Set type: genes expressed above or below average in a tissue or tissue sample
Resource: http://biogps.org/downloads/

Genes (240):
HLF, CRYM, CAP2, CELF4, ATP5MJ, ACTL6B, NTRK2, SYNDIG1, PHF24, EPB41L4B, KCTD1, ARHGEF25, TMEM183A, NRN1, DYNLL1, ACOT8, ADORA1, KCP, FRMD5, LMO4, MAP2K5, CPLANE1, NRIP3, LZTS1, IFT27,
NELL1, GDAP1L1, CBX7, PDGFA, CABP1, TMEM67, NPTX2, MDH2, CASK, PPP2R2C, SCAMP5, FBXW11, SCN2B, SYT5, PMM1, BRINP1, STX1A, ABHD17B, LNX1, KCNF1, UNC79, RUNDC3A, ASIC2, TFPT, ASPH,
CCK, TADA1, NICN1, TMEM160, UBE2QL1, RAB15, VPS18, LARP6, CCNQ, RNF220, TCEA2, CIPC, FAM50B, CDH24, EGR4, PKNOX2, NCS1, THTPA, SLITRK5, ANKRD34A, COX6A1, CAMK1G, RNASE8, FBXL15, PLEKHG5,
CFL2, SLX4, ITPKA, RNF41, DCTN3, C11orf68, CCKBR, ENTPD6, LOC342865, ATXN7L3, FAXC, SYT3, ERI3, CELSR2, OR2A1, AMPH, INIP, CTNNBIP1, THAP10, KIF5A, MICAL2, STOML1, LOC402670, CDK5, SYN2,
PRMT8, SPRED2, RNF157, OLFM1, RAB33A, CAMK2N1, COBL, CNTNAP2, KLHL26, OR2AT4, CAMKK1, CA11, AACS, ARHGAP44, SNN, SULT4A1, RAPGEFL1, OR4D1, IP6K1, PI4KA, TMEM198, CACNG3, MAP6, GALNT17, ARF3,
LINGO1, TUBG2, C12orf76, ARHGEF4, OR9G4, B4GALT2, C12orf43, FAM131A, ATP2B3, BRINP2, GNG3, ACTR3B, SLC25A4, CYP46A1, NDN, NDRG2, PDZD4, PEX16, HCFC1R1, HSP90AA1, CHCHD6, ADAP1, SLC1A2, CX3CL1, PIP4K2C,
AK5, HCN1, KNDC1, AP2A2, LCMT1, PIGU, FBXO44, ENHO, PPP1R16B, BAD, CAMK1, PSRC1, PIN1, PCDH8, UBE2E2, LRRC7, MAGEH1, TRHDE, C1orf216, GNAO1, CHST10, APBA2, OR1L3, CSMD2, RAB6A,
ARHGDIG, FSD1, MAPRE3, CNNM2, SLX4IP, BAIAP2, CLTB, BEND5, MOGAT1, KCNN1, PTPRN2, WSB2, PIAS4, GOLGA7B, MAP2K1, MT3, SERP2, HSPBP1, RILPL1, TBR1, ATRNL1, UBL4A, OR13A1, FOXG1, TYRO3,
WIPF2, ABHD8, URGCP, PRKAR1B, PKP4, ARC, ACOT7, DOC2A, MAPT, PNMA2, ATCAY, EHD3, FLJ30834, ENC1, LRTM2, GSTT2, THY1, FDX2, PGBD5, GABRA5, SPRYD3, EGR3, KCNJ9, RND1, TIMM22,
CLCN6, SMIM29, CPNE4, CDK5R2, ADGRL1, FAIM2, CAMK2G, ARK2C, FRRS1L, LIN7B, KIF3C, ARF5, GABBR2, TMEM14A, KALRN
